Pathway: cytochrome P450 monooxygenase mediated pathway of arachidonic acid metabolism
Species: Homo sapiens
Database: Rat Genome Database Pathway Ontology annotations
Description: Cytochrome P450 monooxygenase pathway is one the three major routes of arachidonic acid oxygenation.
Identifier: PW:0000463
Parent terms: is a arachidonic acid metabolic pathway
Evidence codes: ISO sequence orthology

Genes annotated directly (3):
- CYP4A11 (cytochrome P450 family 4 subfamily A member 11): ISO PMID:12857783
- CYP4A22 (cytochrome P450 family 4 subfamily A member 22): ISO PMID:12857783
- CYP4F12 (cytochrome P450 family 4 subfamily F member 12): ISO PMID:14634044
